FOXA1
Homo sapiens, Harmonizome dataset JASPAR Predicted Human Transcription Factor Targets 2025

forkhead box A1. This gene encodes a member of the forkhead class of DNA-binding proteins. These hepatocyte nuclear factors are transcriptional activators for liver-specific transcripts such as albumin and transthyretin, and they also interact with chromatin. Similar family members in mice have roles in the regulation of metabolism and in the differentiation of the pancreas and liver. [provided by RefSeq, Jul 2008] (NCBI Entrez Gene Database, 3169)

Link: https://ncbi.nlm.nih.gov/gene/3169
Set type: transcription factor
Association: target gene-transcription factor associations predicted using known transcription factor binding site motifs
Measurement: association by computational motif search

Genes (2473):
H4C15, H3C7, H2BC4, CLEC1B, TCEAL6, ZIM3, ADH7, SPATA17, PTP4A1, PCDHA2, NMUR2, OPN1MW3, VAPB, ACVR1B, IFNA16, KRTAP2-2, OR5M1, PMEL, OR5D14, GSTO1, CSF2RA, ZBTB10, DUT, NPVF, TLR1,
BUB1B-PAK6, KIAA0408, VTA1, MS4A12, A1CF, BPNT1, ASAH2, OR8H3, CDC73, CDH19, SCN3A, CENPVL1, MMP12, ST6GALNAC3, IFNA10, ZC2HC1B, CD2, SLC19A1, PCDHGA5, PDE4D, SDR42E2, CSNK2A2IP, ASB4, TRIM64, MSTN,
RGS1, MAGED1, USP30, RGS21, CHAC2, STEAP2, TRIM51G, PTRH2, CASD1, LPAR4, CP, NMI, VPS53, GULP1, ICOS, SUPT20HL2, C1QTNF7, IFNA21, TOR1AIP1, ATXN1L, FABP9, TTC21B, F9, IFNA7, MAGEA9,
MBL2, PABIR3, CCR5AS, CNGB3, PDE8B, ABHD12B, KCTD18, OR4A15, MYCT1, DMTF1, IFNA17, ZMYND11, HVCN1, NCKAP5, ABCB1, CFH, FDCSP, OR4B1, SH3BGRL2, UFL1, BTN3A3, ASDURF, TJAP1, CEP15, KLRC4,
ANKRD55, MUC15, KRTAP19-1, MRAS, RAPGEF4, ACSL5, SYNPO2, LINC02762, SPDL1, PLPP6, GALP, OOSP1, HEPACAM2, SERPINE3, CSN1S1, CRIPTO3, KRTAP11-1, PCDHA8, POU5F1B, TRMT9B, EYS, GPATCH2, MAN2A2, ZNF217, LMO3,
CTNNB1, SLCO1B1, ZNF674, OR4F17, DEFB132, PAX5, TRIM23, POLR1B, CALM1, BET1, ALG10B, SULT1C4, AMY2B, TSHB, EIPR1, DEFA4, PLRG1, SPNS1, SLC16A4, OR2F2, METAP2, OR5V1, ARMCX5-GPRASP2, TANK, CUL1,
SMIM9, TLR6, DBF4, CRYAB, VSNL1, TAS2R19, KRTAP5-11, SSR3, BCHE, CYP7A1, BMPER, PNKD, NOX3, STARD5, PIK3CA, TVP23C-CDRT4, KANK1, IFI16, SELE, OR2M3, KDM2B, FAM204A, ZNF233, NUDT13, KLHL4,
MYPN, PEX5, TMEM258, FEN1, ZNF3, OR2L13, UGT3A1, CHTOP, GNPDA1, ATAT1, TSPAN7, EXOC1, MMP8, CWC27, LYPLAL1, ST18, PNLIPRP3, RBAK-RBAKDN, CCDC190, TAFA2, GPR65, H2AC11, SLC71A1, SPDYA, CUBN,
TAX1BP1, CLEC2A, PCDHB9, FBN2, CR2, CATSPERB, OR6C75, FOLR3, LRP12, FAM47E-STBD1, OR5T3, FGB, EVI2A, LUM, OR8K5, CPNE1, PRR23D2, GARIN6, SUMO4, P2RY14, OR5B3, IFNA4, CD3E, KRTAP5-7, LY6S-AS1,
CRYGS, CLDN2, TMPRSS11F, EIF3C, OR10A7, SRY, HEXB, CT83, RPP30, ZNF532, RIPOR2, HEATR1, MEP1B, ATAD2, TMEM207, OR2A7, KRTAP2-3, DSPP, RGS18, ANGPTL1, PCDHA10, SEMG2, TBP, KRTAP9-8, VN1R1,
DNPEP, JARID2, AGXT, BAAT, SERPINA9, MYRIP, KRTAP9-6, SNURF, NMBR, KRTAP9-4, S100A9, DDR1, NIPSNAP3A, STK24, KCNJ1, ZPBP, SERPINB10, PYDC5, GAPT, PRKG2, TENT2, HTR3E, S100PBP, OR2G6, TMPRSS11A,
SEL1L, NHLH2, EVI5, GOLGA1, SLITRK6, DTNA, SLITRK5, ZBED6, ZC3H11A, BRPF3, PPP1R16B, SPICP3, HRNR, SLC13A1, HOXB8, SGPP2, XIAP, MGST1, TOX4, HMGCS2, ARL6IP5, OVCH2, DEFB125, FBXL15, BRS3,
OR4P4, KLF17, TNIP3, PNISR, LRRK2, GNAT3, FETUB, EPCIP, TMEM41B, DUSP11, DECR1, SNX12, SLCO1C1, MAGOHB, ANTXR2, CPAMD8, TIFA, REXO2, GJB3, OR2T7, SLC25A46, GATB, MYH8, OPN3, LOC105378220,
VEPH1, PSKH2, OR5AK2, HADH, OR5K4, PTGER2, WASF2, SLAMF7, GDI2, CTSV, NUTM2G, FAM162A, FMO4, GLYAT, PTPRC, STAT1, OR4F29, OR4F21, OR4F16, ZNF705A, HLA-B, FKBP7, GFRAL, LACC1, DDX59-AS1,
MRPL37, TRIM59, EED, ABCB11, NUDT19, ATP13A5, ACOD1, NSRP1, SPON1, SUGCT, GRM3, TMT1A, WTAP, STRIT1, FASTKD3, REPIN1, KCMF1, GLOD5, SEPTIN7, OR8H2, DCTN6, CTR9, ADD3, OPRM1, SLC16A9,
NDUFA5, RTP1, EPHB1, SH3RF2, RNASE3, SERPINI2, DORIP1, HLA-DOA, NCBP1, TSTD2, GRXCR2, ANGPTL7, TLCD5, TMEM260, GNAO1, CYP2E1, RNASE7, DSCAM, CKMT1A, CKMT1B, ITM2C, SNX8, SLC25A40, RORA, EID1,
NDNF, PPP4R4, IL3RA, NDRG1, EXOSC2, KLHL41, KIFBP, EHBP1, ENAM, WDR36, FAM25G, MAGEA8, USP45, MROH9, IRGM, FYCO1, HMGN3, CXCL5, ASB17, ARHGEF10, UBE2Z, GLYATL3, DOK1, OR51I1, OR4K13,
GC, SPRY3, MAPK8, RCAN3, PHF8, ZNF397, KLK14, FAM174B, HOXC12, IFNG, CEP63, TET2, SUCO, SWT1, OR4D11, CLEC4G, CPA2, SELENOV, OR5T2, OR2W1, MPG, MBTPS1, KCNRG, JAM3, UQCRHL,
PHC3, DNAAF1, ERLN, DRC8, OR6C3, ZBTB40, DHRS7, OR2M2, TM9SF4, POLR3E, ABCA10, MBD3L5, HSD17B13, ZSWIM4, FNDC3A, IFIT1B, ZNF391, BPY2C, YPEL1, SPATA46, RASL12, HLA-DQB2, SPANXA2, FXR1, H2AL3,
PPIB, SPANXB1, DEUP1, ALS2, NMRAL1, ZNF793, INTS2, DRC2, OR2AK2, ZFP42, IL2RA, RESF1, RXFP2, PSMA7, CLDN18, TMEM128, SNRPB, ANKRD12, CSAG2, NUDT15, CXXC4, F2RL2, DLX4, TUBB, DEFB105B,
SSX4, STATH, CYP4A22, TRDN, HECTD2, HEATR9, AGFG1, ARID5B, MAP1B, TGFB2, KLRK1, BPIFB1, DDX5, CLVS1, RPL27, KRTAP9-2, ABCA9, PRIMPOL, H3-5, EEF1B2, NDUFS1, SSB, ABCA6, EHHADH, UGT2B7,
AGTR2, WAS, ZNF451, TAAR6, DNAJB11, SMARCA2, EPC1, TAS2R8, KRT1, DTHD1, TLR7, MACIR, DMRTA1, BAZ2A, MRGPRX2, SPX, SLC17A4, TMEM165, GLMN, RIMKLB, SMIM8, STK31, UBAP1L, TTC36, UTP4,
GALNT5, YIPF6, FYB2, CDC14A, PPIAL4E, KIR2DS2, NPIPB7, TRIM77, USP18, OR51M1, RAB27B, SYTL5, OR11H1, OR11H12, WASH8P, IGFL4, OR4C6, TBC1D22A, BRIP1, PDE7B, MARCKS, CD36, SETD9, PREX2, SCLT1,
TGM3, OR13C4, CYLC1, FAM114A2, MFAP3, TMEM52B, SMIM30, FCRL4, DCLRE1B, CHRNA1, VPS41, RPAIN, NT5C1B-RDH14, RAB26, YPEL5, OR2L5, FAM177B, ZSCAN16, GJA9, PPDPFL, LRRN3, TMPO, ASB14, NPNT, SOCS2,
PSMB6, MCMDC2, C1QTNF9B, SPTLC3, OR4L1, DYNC1I2, PRNP, OR1L6, SULF1, KLRF1, TYRP1, FGF12, RPS15A, TOGARAM2, OR12D1, SYCP2L, FBXL22, DCSTAMP, TNKS2, LDLR, RNF150, PABPC5, SP140L, MAB21L1, PHF20L1,
MAT2B, PSMA5, TIA1, SLC22A9, CLDN10, POSTN, CEACAM21, TCP11, KCNK2, OR4A16, SSX2B, SPEF1, KRTAP10-7, S1PR1, PRPS1L1, TMC3, NPIPB3, NPIPB4, CD300LD, ZNF212, FCRL1, SH3BP5L, NPIPB11, PARP11, TCP11L1,
SCGB1D2, CLASP1, CLEC4E, DEFB113, CDK1, SLC5A2, PYHIN1, GSTM1, PSMB1, FBXW8, MINDY3, TFB1M, CHMP7, FSTL5, NCAPG, GPR55, CUL5, STX7, TIMM21, INMT, LSAMP, AGO3, PTPMT1, ATL1, ABI3BP,
GPRC6A, THBS1, PCDHGB7, HMGCR, SEMA3C, TTF2, PTHLH, CAPNS1, TPO, COL28A1, RGL4, KIT, FMC1-LUC7L2, OR56A5, PRRT1, OR1R1, UBL7, COLEC12, IL17F, SLC11A1, KLRC4-KLRK1, PRSS58, ICE1, FRMD6, LTBP1,
CDKN1B, DUS4L, ADAMTS13, MYT1L, PPP3CA, LGMN, AASDHPPT, ANKRD49, MRE11, NAE1, OCLN, AKR1C1, THYN1, ACAD8, CA3, CFLAR, RSRC1, RTP5, FSHB, MMP7, TFAP4, TTC23L, MAZ, GIMAP2, RAB9B,
SNCAIP, MBTPS2, KRTAP4-6, NOX4, ALPK1, RFESD, KRTAP20-2, WWTR1, TMPRSS11D, OR2L3, CALCR, TOP2A, OR4N4, OR4N4C, KRTAP13-1, GSTA2, SPMIP2, EXTL3, HSF2, TPD52L1, GNE, EBLN1, RHOJ, SULF2, PDE6C,
PCSK2, FAM186A, IGSF23, BMP2, FHIP2B, MRNIP, ASNS, ZNF550, RHBDD1, ZNF883, OR5A2, TBC1D3I, H4C7, COL17A1, TMEM94, TYW5, GSTM5, ADAM18, MPZ, PITRM1, PDHA2, CCDC82, JRKL, AGR2, IL26,
KIF5A, NARS2, GPR63, CILK1, CA9, OR10AG1, RBMXL2, TCP11X2, KCNJ13, LIPI, ZNF852, TRUB1, TRIM24, EXOSC9, MED20, OR2A5, CFAP300, NAGK, PKHD1, MAP9, FAM114A1, SCN2A, OR6K3, NPRL3, PBLD,
HEATR6, IFT54, LXN, EXOC6, OR4C12, CCDC125, CCR3, ABCE1, FIS1, CD83, LAMB4, CRADD, FUT8, FKBP1C, DGKB, AKR1C4, GSTCD, LANCL3, TRO, SLFN12, MIER3, PAK4, HEATR5B, CREBZF, NCAM1,
LLPH, TRPM3, HDAC8, OR5H2, PDE1A, OR5K2, DNAH6, ATP6V0B, MS4A3, AGAP9, GLYATL1, ELAC1, CPB2, IFNW1, TAFA1, COMMD3-BMI1, SELPLG, RBM12B, RHPN1, SAP30, CD84, CRTAM, PPY, HINT3, WBP2NL,
PLCD4, FBXO28, TUBB6, FPGT-TNNI3K, PPIAP39, ANXA10, GPHN, TM4SF1, H3-3A, LYPD5, ZNF283, KRT20, KLHL8, NGLY1, MSMO1, KCNMB3, SF3B4, OR6P1, THBS2, MAGEH1, PLEKHG1, FAM237B, SH3BGRL, RAB6D, SPAG8,
DNAH8, HADHB, MID2, PAX9, TRAM1L1, ZNF737, NUDCD1, EIF2D, ZNF577, OR4F6, INF2, DDX53, PRORP, VN1R4, FAM13B, JPH2, THSD4, GCC2, EYA1, COL4A2, OR4K1, COMMD10, CCT2, OR13A1, ERI3,
GZF1, OAT, SPAG6, KIF20B, GOLGA8S, GOLGA8F, HCRT, OR11H7, OR8U1, GPR45, GCG, TDRD3, TAS2R40, EPG5, IKZF3, ERGIC2, MRPL47, NDUFB5, SPRR2E, STOML3, CCL23, RADX, UTRN, MAP3K19, TSPAN6,
BHMT2, KANSL1, KCNK10, RNASE2, FGFBP2, PARP9, LHX9, LSM6, ZNF670, JPT1, ABLIM3, OR8J1, HYLS1, ADA2, TINAG, MRPL30, GLRX5, LRRC4C, SRD5A3, KDM5D, RND3, PSMD1, REG4, ZNG1E, CD69,
OMD, PCDHGB2, MRPL10, LRRC46, AMY1C, LARP7, IMMP2L, TSLP, OR4K14, BLOC1S4, CYYR1, SOS1, OR4N2, AIFM2, FAM156A, STYK1, CBLN2, GTF2I, PDSS2, TAS2R20, TRIM26, IGSF1, PLN, SLC9C1, SGK3,
ZNF483, UBE2B, CDKL3, PRICKLE1, KRABD4, H2AC20, OR2T6, HIGD1B, IL9R, PCDHGA10, IFTAP, ST3GAL3, ETV1, SIAH3, TIGAR, IDS, ZNF610, METTL17, GUCA1ANB-GUCA1A, C2CD4A, OR52K1, TLL1, MCUB, TRIQK, BROX,
CFAP47, DNALI1, MMS22L, SLC9B2, LAIR2, EIF3B, RRH, TRIP4, PCLAF, LIX1, GID4, ATPAF2, KBTBD3, CUL4A, KRTAP5-2, TCIM, TPD52L3, MIGA1, GDAP2, WDR3, ECM2, CAPN7, FBXO45, ATP6V1G1, SMIM19,
STAU2, ARHGEF6, ASB9, KCNE2, IL24, OR1D2, POLG2, KLF6, STMN2, OR5AR1, CCDC149, TCN1, OR7G1, SCN1A, DNAAF3, ACKR1, FILIP1, DIPK1A, CYP3A7-CYP3A51P, MXRA8, GHRL, GLB1L3, YIPF4, GKN2, ADPRH,
IDO2, CXCL8, TCEANC, TMEM272, AMY1B, AMTN, IMPG1, SUZ12, REEP3, LHFPL5, ANXA1, SPACA1, ZNF518A, SREK1IP1, NT5M, SIN3B, DAPK1, ADARB1, SLC30A10, CCDC43, AP1AR, ARL6, KCNN4, PLA2G2A, UNC119B,
EFCAB13, POLR3G, SCML4, SMARCAD1, H2AC4, YIF1B, S100A13, STEEP1, MRPL32, OR51L1, OR2D3, HLA-DRB5, MIS18BP1, OVOL2, KRTAP1-5, NIPAL2, AKAP6, MPP4, CRB1, MTNR1B, ZBTB38, DUT-AS1, CFI, LIPN, BMP10,
FBXW10, PRMT9, NRROS, PIGX, MBNL2, CMC4, SLC19A3, CACNA1D, SCG2, SPATA32, NDUFS7, HSFY2, TMEM98, NEMF, OTOR, GLRA2, DNAJC5B, GLRB, CDK8, OTOGL, PATE2, OR5AL1, HAO1, CPA4, IRF2-DT,
NUMA1, HLA-DMB, ZNF268, ST8SIA1, IFNA14, DENND2B, CD5, THG1L, LINC02560, DLAT, ARRDC2, RICTOR, BIK, CMTM7, ZNF765, TCEANC2, ABCA8, SPPL2B, LSM7, CCL18, KIF14, PRCP, SMIM31, TMPRSS15, MED23,
ENPP3, ADAM28, MAML3, KRTAP9-3, ZNF710, AMPD2, UBE3C, AARS2, NOTCH2, TERB2, TKFC, PRKAR2B, KRTAP9-9, NXPE1, ENTHD1, SLCO1B3-SLCO1B7, STEAP1, SERTAD4, MRPL49, FAU, MS4A2, OBI1, SLCO1A2, ZDHHC2, WWOX,
TOPBP1, OR5B12, GPNMB, GPD1L, CDKAL1, LCA5, GLRX2, MRO, H2BC15, RAB14, FLAD1, PHAX, SPINK13, CALCRL, SPATA16, ASCL5, APELA, PPP1R42, FTSJ1, KLRC2, B4GALT3, STAB2, CRISP3, CAPZA2, CDV3,
BASP1, SPANXN4, NIM1K, MAGED2, PCDHA5, UGT2B28, NOX1, APPBP2, ADRA1A, OR8A1, MMP26, MPV17, MARVELD2, NUMB, PNLDC1, TGDS, TRNP1, OR10G7, FIG4, UBQLN2, FNDC3B, GRAMD2B, IHO1, MAGED4, KISS1,
DHX40, SMIM17, TXLNB, OR2H2, HERC2, TUBGCP5, NUPR1, OCRL, MRLN, PECAM1, RBPMS, OR2T12, IL17D, DHTKD1, CRCT1, TCTN2, HLA-DQA1, SULT1E1, EPN2, C3, OR14J1, SNX13, IFIT2, AGPAT4, KIR3DL1,
DCAF8L2, CROCC, CABCOCO1, SLC16A11, ZNF438, OR10G8, KRT222, SIAH1, SVIP, NRM, KIF6, KRTAP20-4, KRTDAP, NAALAD2, CCDC198, NIPAL1, MNS1, SLC45A2, TAS2R16, SOCS5, RPS6KC1, TOR3A, KCNC2, RHCE, CFAP20,
CHIA, XPOT, PSEN2, MED28, NBDY, TIPARP, CLCA2, HTN3, SMIM10, CHL1, MGAT4C, H2AC14, CCNI2, LCE1C, TMEM236, OTOL1, HSPB3, OR2T5, CDY1, CDY2A, SMR3B, COPG1, EIF3F, B3GLCT, TSC22D2,
LRRC49, ENO4, FCRL5, NTS, CHPT1, SUFU, SLC10A4, MBD3L2, OR4C13, FABP4, GSG1, PRKD1, ARHGAP11A-SCG5, SERPINB11, CASP10, PLPPR2, OR51I2, ST20-MTHFS, ODAM, SLC71A2, PCDHGB6, CAV1, OR4D2, FUT4, PIWIL4,
HIKESHI, TPCN2, USP20, CASR, OR13F1, APEX1, GPHB5, PPP1R12B, OR4Q2, ITGBL1, RBM7, HTR2A, DNAJC25, DNAJC25-GNG10, NEIL2, USP21, PAGE2B, NT5E, MICAL1, TMEM14C, RASGRP1, OR51B6, H2BC12L, HLA-DRB1, AKNA,
TRIM6-TRIM34, EIF1AY, ZNF548, IFNA6, ABHD5, ZNF562, DNAAF4, RNLS, TRAPPC1, CNTROB, CDC27, DYTN, SERTM2, RNF19A, AFF1, MIA, ZNF484, CRISPLD1, P2RX3, CTSS, POM121, PRKRIP1, CCAR1, CIRBP, CCDC18,
SUCLA2, OSMR, KDM4F, CCDC181, CEP41, RASSF8, RAPGEF6, RTKN2, CASP5, CDK14, UBN2, LSM14A, ANKRD22, RBM28, FSD2, TAS2R3, ZZZ3, CDKN2C, ADRM1, XCL2, ABHD2, MRFAP1L2, TBC1D12, GOSR2, ANKRD20A1,
FGL2, SAV1, AFTPH, S100A10, KLRC3, TRAPPC3L, PPID, EPX, CYP3A43, PDLIM5, TCEAL1, CDYL, NAALADL2, TRIM64B, ZNF23, APOA1, SMPD2, CCDC141, MARCO, SPIN2A, TSACC, ETNK1, TCEAL2, AIG1, TREML1,
OR5F1, NPIPB12, ANXA13, LUZP2, BTG4, PXMP2, MC5R, RBP4, NEDD9, RPS14, ZNF35, IGHMBP2, MRPL21, INHBE, FLG, DNAJC13, RARS1, GOLPH3L, LIPF, GRB7, OR51F1, GSN, WNT16, POP7, CACNA1E,
CCDC61, DEFB103A, EPYC, IL1A, CNOT10, RUNX2, RGPD1, RBBP9, OR4F3, RAB33B, RPL37A, NAT8, SCN11A, WDR48, NARS1, PODN, NANOS1, CITED2, ZSCAN5A, MOB4, LRRC39, CDK6, FDFT1, MC3R, ASF1A,
CARD6, DEF8, KRTAP19-4, OR5M11, INSIG1, LRRTM4, DDX3X, OR10J1, RPS27L, TCHHL1, XPO7, PCDHA11, WFDC11, TRIM44, MTF2, OPALIN, RSAD2, TRIM39, TCEAL4, BPIFB4, MSR1, THEM5, RHBDL2, MAPRE2, STX19,
HSPA4L, ZAR1, DEGS1, KIAA0232, PLIN2, ZFHX4, GPM6A, TIMM9, KIAA0586, BTC, NRP2, APOL5, COPRS, PAICS, OR1L8, GLT1D1, CBL, GUCY2F, FIRRM, EHF, ITLN1, SEMA3A, NUP133, CDX4, CLRN1,
ZNF24, OR4C5, MTFMT, ARL14EP, VIM, CMSS1, TMEM107, ARHGAP12, PERP, RTN4IP1, C1S, TMEM14B, PCDHB7, ACMSD, PNPLA7, CD300LG, SLC17A8, GALNT3, TTLL3, IFT88, MYH15, BSCL2, FGF10, DEFB115, IFNA1,
PCNA, PLXDC2, OR3A2, PLAC8, FBXL4, BICC1, FOXG1, VANGL1, RFX3, HIPK1, RPE65, NCK2, MYCBP2, GIMAP6, MYLK4, DNAJC16, CASP9, PPIAL4A, PPIAL4C, KRTAP10-11, OR5M3, UGT2B11, IFNA13, RXFP1, TFEC,
PPP1R3A, ZMAT4, CNOT2, ZNF546, DRC7, SPRR1B, ANKRD44, SLC22A1, OR7A5, OR7C1, SPANXN1, CENPN, TIGD2, FAM13A, OR4E2, ARNT2, FASLG, STPG2, OR14C36, SAMD3, TMEM200A, SERPINB5, RNF43, NIPAL3, DDX39B,
KRTAP20-3, GBA3, TFAP2D, SEMA6D, ARHGAP28, IFI44, SPRR2D, KCTD3, NSF, SLC18A1, IL17RD, ETV4, TAGLN3, ZFX, WDR41, KLF8, KLHL20, GAPDHS, ADAM20, ATF3, KCNJ8, MAIP1, PPRC1, OR12D2, ANKRD37,
TMPRSS13, GJA1, OR10A5, PCDHB4, UBN1, EDA, CTSC, ANKUB1, NREP, GRINA, GSTA1, BHLHE22, OR2T35, OR7D4, FCGR1A, SLC38A6, TRMT5, NBPF12, OR10X1, CSTPP1, MECR, CDA, MS4A10, CSRP3, GHR,
PWWP3A, FAM209A, ARHGAP29, TMEM182, SLC67A2, OSGEP, NR2F1, PCDHB14, IL10RB, TMEM209, PACRG, OLR1, HSD17B10, LYZ, KIR2DS4, CHRNA6, MAPK6, HIGD2A, TNK1, EQTN, NUTM2B, NUTM2A, TMLHE, SATL1, TRIM22,
ZNF711, APOBEC1, ZNF331, LAMP5, SLC35A1, LCE1D, OR5D3, DSG4, MTMR2, SIPA1L2, CRTAP, ARHGAP15, NUSAP1, TTPAL, ARHGEF26, KAT14, KCTD11, ZNF200, MRPS30, CALHM4, RAB29, ECT2L, ZNF683, OR6C70, CSRP1,
NAA50, ATP6V1A, TTBK1, EIF5AL1, CORO7-PAM16, ANKRD18A, LEAP2, EIF2S3B, POTEB, ZNF614, ACOX3, PIK3C2G, NMS, NOX5, CCDC81, PCDHGA2, VAMP8, GGCX, PPP1R15A, CDC7, CCPG1, PIERCE2, RASSF3, PARK7, FGFBP1,
AOAH, CSNK2B, HOXD11, MEF2C, HLF, HOXA6, ERICH2, P2RY13, OR5W2, TLR10, PALM, STARD6, CEBPZOS, PLEKHA8, PLPPR5, WDR75, SEC23A, PDCD6IP, TMEM45A, NCSTN, COPA, UBE2D1, KRT10, METTL22, PDPK1,
SNTG1, RAB9A, PATL2, B2M, IZUMO1, NECTIN3, STK35, SPPL2A, GJB1, AARD, PRSS35, TYMS, OR8H1, ZBTB20, TRIM55, RDH16, DDIAS, RNF128, MEF2A, SNRNP48, DDX49, HCAR3, DYNC2LI1, CRNKL1, APOL3,
GPR137B, PLP1, NDUFS4, CXCR1, KLHL9, TEX30, FGA, CEP55, OVGP1, RAB40AL, DNTT, HSPA9, F13B, LARP1B, UGT2B15, AK9, AOX1, IMPG2, COPS2, DCAF8, BRDT, FAM81B, RAB12, FCRL6, N4BP2,
AQP9, MINDY1, PRUNE1, TAS2R30, CREB3L4, SCPEP1, OR11H4, RAD51AP1, CENPQ, MMUT, ASB18, ARHGEF33, MMAA, ZNF567, CD1C, OR1S1, ALDH8A1, GOLGA8B, VCY1B, VPS13A, GTF2H1, HPS5, TXNDC12, ZNF334, KDM3A,
A4GNT, SMIM36, RAP1B, CDC37L1, PELI3, OR56A1, VRK1, ANO5, EFCAB7, POPDC2, NOL6, UXT, CC2D2B, ZNG1F, PAGE2, OR6C74, OR52E8, ACACB, KRTAP29-1, RNF207, DDRGK1, ZNF502, H2AJ, ZNF791, PRAMEF18,
STIM2, BMERB1, SLC7A9, CHUK, RPS6KA6, SPACA3, EVC, OR5B2, USP53, WDR74, SLF1, PCDHA7, OR9G9, POLD1, RBM46, CCDC54, TMEM51, TXNL4A, GTPBP8, TRAF1, CHGA, ARRDC4, VAMP4, MSANTD3-TMEFF1, NPEPL1,
RNASE8, TLR8, MAT1A, CDRT15L2, SLC39A6, RANBP17, ZNF782, OR4C15, MAP4K2, MNDA, ACSM3, PDGFD, OSTC, SCG3, LGSN, FGG, SRP14, UTS2, PDIK1L, GPR143, IRF1, RTL3, DEFB109B, TBPL2, CLCN3,
CFAP20DC, KRTAP21-2, ATP5PB, COMMD3, CCDC148, NPIPB8, IFT172, TMEM244, MDH1B, FASTKD2, WBP2, ADRA1B, GLMP, XRCC4, CEP295NL, CIBAR1, TMX4, PCDHA9, HNRNPA3, MRPL58, SERPINA2, CABS1, AASDH, ALDH1A1, KRT33B,
ZNF492, FAM170B, FAM168B, LYG2, TES, PCDHA3, MECP2, ASIC2, CAPN12, PIK3R4, TMEM71, SOX4, TEK, SRPRB, USP17L10, PCDHB10, SGMS2, LTV1, ARAF, DPEP2, ERICH6B, C5AR2, KRT7, OR2T33, TRIM51,
NPBWR1, DEGS2, TAB2, MAN1C1, FSBP, CARD16, KPNA2, CHRFAM7A, HHIP, AREG, ASIC3, RPL38, MYH4, PTGES2, PDE6H, SMC3, MASTL, GSTA3, SSU72L3, SSU72L5, RAB18, TECRL, CDKN2B, TRIM61, M6PR,
MPP2, GPR18, MPEG1, SNAI2, EPHA3, RFPL4A, CLU, GLYCTK, LMNTD1, TBC1D19, ASB11, DNAH17, CASP1, CHST7, HSDL1, TIMM50, PRDM1, CARMIL1, POLR2K, GUF1, SCAND3, XCL1, TRRAP, KPRP, DISC1,
SCARB2, GPATCH11, SEMA6A, TMEM218, WDR64, MUSK, TUSC3, SRSF1, BDKRB2, CHST4, RNF32, SBK3, DOK2, MMP9, SUPT20HL1, CD9, CLIP4, PRKACB, LDAF1, GUCA1C, ZNF560, SP100, VSIG4, CCDC27, BMF,
ZCCHC9, ATXN7L1, EBF1, OTUD5, DAAM1, SLC6A13, TTYH1, OR9A4, SNAPC1, GPR21, PALS2, NEK6, CERCAM, DIDO1, AZGP1, SOX17, IFRD1, ODAD2, PRKG1, TM2D3, FANCL, PTPRF, NUDC, ITPR1, MMP25,
CNTD1, COA3, VWA5B1, TMEM108, ZNF621, ABCG2, QDPR, XCR1, LNX2, GMEB1, ZBTB3, CNOT6, ZFP91, LPXN, GAGE10, PRR32, COL24A1, MMP28, LAS1L, FRMD4A, OR2B8, IFIH1, GCA, SNRNP27, LRRC74B,
OPTC, TC2N, LY6S, MSH5, ZNF136, PPT2, UGT2A1, PMPCB, TRIB3, OR5H1, SLC61A1, RAD52, OGFOD2, MYL1, PHOX2B, ZSWIM8, OR5D18, DIRAS3, HSFX3, NXPE4, OR4A47, FEM1C, PLIN1, TYRO3, ERCC8,
NDUFAF2, PHC1, HOMEZ, C1D, EXT1, OR5H14, DUS2, LUC7L2, MYC, CASP2, ZNF613, HINFP, OR8J3, GZMA, RNF148, TSPAN19, LRRIQ1, AGPS, DIPK1B, CALU, SUMF1, PCDHA6, UBE2U, CYP4Z1, RBPJL,
TRIM54, MAPKAP1, SCYGR8, LELP1, OR5H15, RDM1, TAAR2, BDNF, RB1CC1, CCNB1IP1, OR1A1, TRIM16, UST, AMELX, BCAS2, ACKR4, BARD1, CPA6, ASCL3, COBLL1, EIF4EBP3, ZGRF1, FAM124A, SLFNL1, TAS2R4,
FMN1, ANKRD45, OR5H6, MRGPRX1, SFTPA2, ZNF513, ZNF564, PLEKHG7, TMEM50A, RSRP1, CCNP, GABRR3, DPH5, TMEM141, HELB, SPDYE18, PFKM, GPR150, PDS5B, HTATSF1, SMARCC1, MCF2, PARD3, COASY, KIF27,
B3GALT2, MAGEB5, LCE5A, LPL, KRTAP9-7, ZNF488, CD4, HPGDS, FAM3B, PNRC1, LEKR1, ATP13A1, COL22A1, SETDB1, GPA33, LHCGR, SCYGR3, SCN8A, THEMIS, MT1HL1, SF3B1, CHMP2B, LCOR, PLPPR3, NAB1,
MDFIC2, SPAG11B, FCRLB, ARHGAP11A, CRISP1, CTAGE8, CTAGE15, MED25, SPRYD3, ZBBX, RCE1, TMEM212, TAS1R1, KCNK16, NBPF19, MCTP2, LRRC37A3, FUZ, P2RY12, SESN2, OTX2, HBD, PHF13, IFITM3, CCDC14,
ANGPT2, NUTM2F, SLC1A4, ATP11A, CLNS1A, TAF13, ITGA6, CCDC127, ANKS4B, LRRC28, RCOR3, BDP1, OR13C8, CENPO, PTRHD1, PCDHGB5, KRTAP4-5, POLR3F, LRR1, FAM234B, LYG1, ERICH3, ZNF551, KDM4D, TREML2,
CWC15, APOA2, RAI14, ARL2, DEPTOR, TBC1D7, FBXO40, LRCH1, CAPNS2, PROC, TTK, BZW1, FKBP3, CHML, MKRN3, CD163, GPR82, BPY2B, BPY2, LACTB2, ZMYND15, KRTAP3-3, LAMB3, XRCC1, PCDHGA12,
OIT3, HLA-DOB, SPINT4, ZNF366, GGPS1, EXO5, ACADM, CDRT4, LPO, BYSL, BNIP1, DEPP1, TTC5, PLXNA4, TEX12, ATIC, GLRA1, CDH11, USO1, SQOR, TMOD1, ADGRF1, CA7, RTCA, MUC19,
RASA2, MSRB2, NXPE2, RAD23B, WASHC3, MELK, ITGA1, PELO, NBPF1, PM20D1, XDH, ZIC1, OTOP3, HERPUD2, LDB2, SLC9A9, DGCR6L, GBP7, SLC8A1, LIFR, KCTD13, ABCB4, PXDNL, ITFG1, H2BC21,
USP7, DNASE1L3, ATRX, PCSK9, EVC2, MT1B, ADH6, PSMD14, CDC42SE2, KRR1, DPY19L3, SYNPR, OR5AN1, CD19, TPGS1, IQCN, KIAA0040, TECPR1, YY1, PAQR3, RRP12, PGAM4, SLC5A7, POC5, OR8U3,
ZNF800, RMND5B, TRIML1, TBC1D17, COL3A1, CASC3, LRRFIP2, OSTF1, NMRK1, A2M, SRFBP1, STING1, CYSLTR2, ABCD3, MED12L, FASTKD4, SS18L2, GNAZ, CD200R1, ZNF644, LRGUK, KRTAP12-3, AWAT2, TMEM176B, PGAP1,
PCDHB16, FGF13, LRRC63, CRIPT, H3Y2, CD53, UBE2W, CCNT2, COLEC11, CAMK2B, ZMYND8, ALKBH8, SLC1A7, CNTN5, OR11G2, LCE1B, CCL13, NMNAT2, ZBTB35, ADRA2B, DMXL1, DNAJC15, GPR146, TUBB8, ATP8A1,
CAMK1G, KRTAP27-1, PYDC1, CEACAM6, GFI1B, PLEKHN1, CPSF6, ERCC4, PDHX, KRTAP19-6, CTSA, CDH15, PCDH10, ANTXR1, SIRT4, BBS10, OR5AU1, DEFB116, NKTR, INSYN2B, RPRD2, ZWINT, FSD1, SHLD2, OMA1,
TNFAIP2, KLRD1, MTR, OCM2, FLRT3, LDLRAD4, TTC29, ARTN, PHYHD1, AHSA1, KBTBD12, ARHGAP4, TIRAP, ALG1L2, ZDHHC5, ITFG2, TGM1, CCDC86, OR2B2, NCAN, GPR87, LOXL2, OR52E2, NUDCD3, TCHP,
PLXDC1, MTFR1, BLTP1, SLC22A12, NELL2, DLGAP3, WDR89, DUSP5, FLNB, ASXL2, PARP16, MAGEA2B, KCNS2, EMB, TAAR1, PIKFYVE, GIMAP1, GIMAP1-GIMAP5, KRT85, RNF141, GNL3, STK32A, PRKAA1
